GO term: enzyme activator activity
Species: Escherichia coli K-12
Database: Gene Ontology annotations
Description: A molecular function regulator that increases a catalytic activity.
Identifier: GO:0008047
Parent terms: is a enzyme regulator activity; is a molecular function activator activity
Child terms with annotated genes: GTPase activator activity (1); peptidase activator activity (1); kinase activator activity (3); DNA polymerase processivity factor activity (2)
Aspect: molecular function
Evidence codes: IBA biological aspect of ancestor; IDA direct assay; IEA electronic annotation; IMP mutant phenotype

Genes annotated directly (17):
- azuC (small regulatory membrane protein AzuC): enables, IDA PMID:35239434
- csdE (sulfur acceptor protein CsdE): enables, IBA
- damX (cell division protein DamX): enables, IDA PMID:33144379
- dapF (diaminopimelate epimerase): enables, IDA PMID:25313159
- dedD (cell division protein DedD): enables, IDA PMID:33144379
- fre (NAD(P)H-flavin reductase): enables, IDA PMID:3305505
- gatZ (putative tagatose-1,6-bisphosphate aldolase 2 chaperone): enables, IMP PMID:11976750; IBA
- hyaD (putative hydrogenase 1 maturation protease HyaD): enables, IEA
- hybD (hydrogenase 2 maturation protease): enables, IEA
- hycI (hydrogenase 3 maturation protease): enables, IEA
- kbaZ (putative tagatose-1,6-bisphosphate aldolase 1 chaperone): enables, IMP PMID:11976750; IBA
- lpoB (outer membrane lipoprotein - activator of MrcB activity): enables, IDA PMID:21183073; IDA PMID:24821816; IMP PMID:24821816
- PII-1: enables, IDA PMID:33012071
- ptsH (phosphocarrier protein HPr): enables, IDA PMID:9334229
- rarA (replication-associated recombination protein A): enables, IBA
- ssb (ssDNA-binding protein): enables, IMP PMID:18591666; IBA
- sufE (sulfur carrier protein SufE): enables, IDA PMID:12941942; IBA

Further genes annotated to more specific terms (7):
- DnaX-gamma
- gatA (galactitol-specific PTS enzyme IIA component)
- glrK (histidine kinase GlrK)
- ptsN (phosphotransferase system enzyme IIA(Ntr))
- trxA (thioredoxin 1)
- yihI (Der GTPase-activating protein YihI)
- yjfN (protease activator YjfN)
